Disease: Epidermolysis Bullosa Simplex 5C with Pyloric Atresia
Species: Homo sapiens
Database: Rat Genome Database disease ontology annotations
Identifier: DOID:9003881
Synonyms: EBS5C; EBS-PA; EBSPA; EBS with pyloric atresia; epidermolysis bullosa simplex with pyloric atresia
Parent terms: is a epidermolysis bullosa simplex
Evidence codes: EXP inferred from experiment; IAGP association of genotype and phenotype

Genes annotated directly (1):
- PLEC (plectin): EXP from CTD; IAGP from ClinVar; IAGP from OMIM; 14 more
